autosomal dominant intellectual developmental disorder 43
Caenorhabditis elegans, Alliance of Genome Resources disease annotations

An autosomal dominant intellectual developmental disorder characterized by delayed psychomotor development with impaired intellectual development and poor speech, hypotonia, and nonspecific dysmorphic features that has material basis in an autosomal dominant mutation of the HIVEP2 gene on chromosome 6q24.2.

Identifier: DOID:0070073
Synonyms: autosomal dominant mental retardation 43; autosomal dominant non-syndromic intellectual disability 43; intellectual disability, autosomal dominant 43; MRD43
Parent terms: is a autosomal dominant intellectual developmental disorder
Evidence codes: IEA electronic annotation

Associated genes (1):
- sma-9 (Transcription factor sma-9): implicated via orthology, IEA based on HIVEP2 (Hsa)
